# T cell differentiation in thymus

Organism: Rattus norvegicus
Source: Gene Ontology annotations
Aspect: biological process
Evidence codes: IEA electronic annotation; IEP expression pattern; ISO sequence orthology; ISS sequence or structural similarity

The process in which a precursor cell type acquires the specialized features of a T cell via a differentiation pathway dependent upon transit through the thymus.

Genes annotated directly (12):
- Adam17 (ADAM metallopeptidase domain 17): involved in, ISO
- Cd3e (CD3 epsilon subunit of T-cell receptor complex): involved in, IEP PMID:11896936
- Fadd (Fas associated via death domain): involved in, ISS; IEA; ISO
- Gli3 (GLI family zinc finger 3): acts upstream of or within, ISO | involved in, IEA; ISO
- Mr1 (major histocompatibility complex, class I-related): involved in, ISO
- Rabl3 (RAB, member of RAS oncogene family-like 3): involved in, ISO
- Rag1 (recombination activating 1): acts upstream of or within, ISO | involved in, IEA; ISO
- Rag2 (recombination activating 2): acts upstream of or within, ISO | involved in, ISO
- Ripk3 (receptor-interacting serine-threonine kinase 3): involved in, ISS; ISO
- Shh (sonic hedgehog signaling molecule): involved in, ISS; ISO
- Zfp36l1 (zinc finger protein 36, C3H type-like 1): involved in, ISS; ISO
- Zfp36l2 (zinc finger protein 36, C3H type-like 2): involved in, IEA; ISO

Genes annotated directly: acts upstream of or within, ISO (30):
- Bcl11b (BCL11 transcription factor B)
- Wnt4 (Wnt family member 4)
- Stat5b (signal transducer and activator of transcription 5B)
- Fzd7 (frizzled class receptor 7)
- Jmjd6 (jumonji domain containing 6, arginine demethylase and lysine hydroxylase)
- Tp53 (tumor protein p53)
- Mpzl2 (myelin protein zero-like 2)
- Gba1 (glucosylceramidase beta 1)
- B2m (beta-2 microglobulin)
- Rorc (RAR-related orphan receptor C)
- Dnaja3 (DnaJ heat shock protein family (Hsp40) member A3)
- Rps6 (ribosomal protein S6)
- Bcl2 (BCL2, apoptosis regulator)
- Fzd8 (frizzled class receptor 8)
- Gata3 (GATA binding protein 3)
- Ctnnb1 (catenin beta 1)
- Prkdc (protein kinase, DNA-activated, catalytic subunit)
- Tcf3 (transcription factor 3)
- Lig4 (DNA ligase 4)
- Fzd5 (frizzled class receptor 5)
- Ncaph2 (non-SMC condensin II complex, subunit H2)
- Mafb (MAF bZIP transcription factor B)
- Wnt1 (Wnt family member 1)
- Xrcc4 (X-ray repair cross complementing 4)
- Psmb11 (proteasome subunit beta 11)
- Apc (APC regulator of WNT signaling pathway)
- Stat5a (signal transducer and activator of transcription 5A)
- Nkap (NFKB activating protein)
- Cdk6 (cyclin-dependent kinase 6)
- Zbtb1 (zinc finger and BTB domain containing 1)

Further genes annotated to more specific terms (21):
Aire, Atg5, Card11, Ccr6, Ccr7, Cd1d1, Cd28, Cd3d, Cd3g, Cd74, Dock2, Fas, Jag2, Mink1, Nfatc3, Ptprc, RT1-DMa, Spn, Srf, Stk11, Zap70

Identifier: GO:0033077
Synonyms: thymic T cell differentiation; thymocyte cell differentiation; thymocyte differentiation
Parent terms: is a T cell differentiation
Child terms with annotated genes: immature T cell proliferation in thymus (1); thymic T cell selection (24); DN2 thymocyte differentiation (1); DN3 thymocyte differentiation (1); DN4 thymocyte differentiation (1)
